Gene list: PMC8493301-Table 1.docx-0-PAK6 PAK6
Species: Homo sapiens
Database: Enrichr library Rummagene kinases
Study: PMC8493301
Set type: gene sets mined from supplementary tables of open-access papers
Resource: https://rummagene.com/

Genes (25):
PARVA, PARVB, PARVG, PDGFA, PDGFB, PDGFC, PDGFD, PDGFRA, PDGFRB, PDPK1, PDPK2P, PGF, PIK3CA, PIK3CB, PIK3CD, PIK3CG, PIK3R1, PIK3R2, PIK3R3, PIK3R5, PIP5K1C, PPP1CA, PPP1CB, PPP1CC, PPP1R12A
